Organism: Homo sapiens
Source: Gene Ontology annotations
Aspect: cellular component
Evidence codes: IDA direct assay

Genes annotated directly (1):
- MFN1 (mitofusin 1): part of, IDA PMID:12759376

Further genes annotated to more specific terms (23):
APOO, APOOL, CHCHD3, CHCHD6, HSPA9, IMMT, MICOS10, MICOS13, MTX1, MTX2, MTX3, MUL1, SAMM50, TOMM20, TOMM20L, TOMM22, TOMM40, TOMM40L, TOMM5, TOMM6, TOMM7, TOMM70, TRABD

GO term: outer mitochondrial membrane protein complex
Any protein complex that is part of the outer mitochondrial membrane.
Identifier: GO:0098799
Parent terms: is a membrane protein complex; is a mitochondrial protein-containing complex; part of mitochondrial outer membrane
Child terms with annotated genes: mitochondrial outer membrane translocase complex (23)
